Disease: Paraneoplastic Syndromes
Species: Homo sapiens
Database: DisGeNET, all sources
UMLS: C0030472
Class: Neoplastic Process

Score 0.3 or more (1):
EPO

Score below 0.1, mostly text-mined (27):
- PTHLH (parathyroid hormone like hormone)
- FGF23 (fibroblast growth factor 23)
- IL6 (interleukin 6)
- CD274 (CD274 molecule)
- AQP4 (aquaporin 4)
- CDR2 (cerebellar degeneration related protein 2)
- CEBPD (CCAAT enhancer binding protein delta)
- CSF2 (colony stimulating factor 2)
- CSF3 (colony stimulating factor 3)
- EGF (epidermal growth factor)
- ERBB2 (erb-b2 receptor tyrosine kinase 2)
- F9 (coagulation factor IX)
- LAMC2 (laminin subunit gamma 2)
- LGALS1 (galectin 1)
- PHEX (phosphate regulating endopeptidase X-linked)
- TAS2R38 (taste 2 receptor member 38)
- PTCH1 (patched 1)
- PTH (parathyroid hormone)
- RET (ret proto-oncogene)
- THM (thymoma)
- VHL (von Hippel-Lindau tumor suppressor)
- CCV (cataract, congenital, Volkmann type)
- SCLC1 (small cell cancer of the lung)
- CCDC6 (coiled-coil domain containing 6)
- MYOM2 (myomesin 2)
- SMUG1 (single-strand-selective monofunctional uracil-DNA glycosylase 1)
- DPYSL5 (dihydropyrimidinase like 5)
